regulation of translation at presynapse, modulating synaptic transmission
Gallus gallus, Gene Ontology annotations

Any process that modulates synaptic transmission by regulating translation occurring at the presynapse.

Identifier: GO:0099577
Parent terms: is a presynaptic modulation of chemical synaptic transmission; is a regulation of translation at synapse, modulating synaptic transmission; is a regulation of translation at presynapse
Aspect: biological process
Evidence codes: IBA biological aspect of ancestor

Genes annotated directly (2):
- FMR1 (Fragile X messenger ribonucleoprotein 1): involved in, IBA
- FXR1 (FMR1 autosomal homolog 1): involved in, IBA
